GO term: regulation of entry of bacterium into host cell
Species: Canis lupus familiaris
Database: Gene Ontology annotations
Description: Any process that modulates the frequency, rate or extent of entry of bacterium into host cell.
Identifier: GO:2000535
Synonyms: regulation of bacterial entry into host cell; regulation of invasion of bacteria into host cell
Parent terms: is a modulation by symbiont of entry into host
Regulates: regulates entry of bacterium into host cell
Child terms with annotated genes: negative regulation of entry of bacterium into host cell (1)
Aspect: biological process
Evidence codes: IEA electronic annotation

Genes annotated directly: involved in, IEA (5):
CAV1, FUCA2, EXOC2, CXCL8, EXOC7

Further genes annotated to more specific terms (1):
ITGAV
